Bacterial invasion of epithelial cells
Mus musculus, miEAA, KEGG mature

microRNAs (153):
mmu-let-7b-5p mmu-miR-103-3p mmu-miR-10a-5p mmu-miR-10b-5p mmu-miR-1187 mmu-miR-1197-3p mmu-miR-1198-5p mmu-miR-1199-5p mmu-miR-124-3p mmu-miR-124-5p mmu-miR-126a-3p mmu-miR-129-1-3p mmu-miR-129-2-3p mmu-miR-129-5p mmu-miR-133a-3p mmu-miR-134-5p mmu-miR-136-5p mmu-miR-140-3p mmu-miR-142a-3p mmu-miR-148a-3p mmu-miR-149-5p mmu-miR-150-5p mmu-miR-153-3p mmu-miR-155-5p mmu-miR-15a-5p
mmu-miR-17-5p mmu-miR-181a-5p mmu-miR-185-5p mmu-miR-1896 mmu-miR-1904 mmu-miR-190a-5p mmu-miR-1941-3p mmu-miR-1953 mmu-miR-19b-3p mmu-miR-1a-3p mmu-miR-1b-5p mmu-miR-200a-3p mmu-miR-203-3p mmu-miR-203-5p mmu-miR-206-3p mmu-miR-208a-5p mmu-miR-22-3p mmu-miR-223-3p mmu-miR-26a-5p mmu-miR-297a-5p mmu-miR-297b-3p mmu-miR-297b-5p mmu-miR-297c-5p mmu-miR-298-5p mmu-miR-29a-3p
mmu-miR-29b-1-5p mmu-miR-29b-3p mmu-miR-29c-3p mmu-miR-301b-3p mmu-miR-3057-3p mmu-miR-3064-5p mmu-miR-3072-3p mmu-miR-3076-5p mmu-miR-3077-3p mmu-miR-3082-5p mmu-miR-3084-3p mmu-miR-3085-3p mmu-miR-3090-3p mmu-miR-3095-5p mmu-miR-30e-5p mmu-miR-31-5p mmu-miR-3100-5p mmu-miR-3102-5p mmu-miR-3110-5p mmu-miR-323-3p mmu-miR-324-3p mmu-miR-329-3p mmu-miR-330-5p mmu-miR-339-5p mmu-miR-340-5p
mmu-miR-342-3p mmu-miR-344f-3p mmu-miR-3473a mmu-miR-3473c mmu-miR-34a-5p mmu-miR-34b-5p mmu-miR-34c-5p mmu-miR-362-3p mmu-miR-362-5p mmu-miR-377-3p mmu-miR-381-3p mmu-miR-384-3p mmu-miR-425-5p mmu-miR-434-3p mmu-miR-448-3p mmu-miR-450b-3p mmu-miR-466a-3p mmu-miR-466a-5p mmu-miR-466b-3p mmu-miR-466c-3p mmu-miR-466d-3p mmu-miR-466d-5p mmu-miR-466e-3p mmu-miR-466e-5p mmu-miR-466f-3p
mmu-miR-466i-3p mmu-miR-466i-5p mmu-miR-466k mmu-miR-466l-3p mmu-miR-466l-5p mmu-miR-466m-3p mmu-miR-466n-3p mmu-miR-466o-3p mmu-miR-466p-3p mmu-miR-466p-5p mmu-miR-467f mmu-miR-467g mmu-miR-486a-5p mmu-miR-486b-5p mmu-miR-509-5p mmu-miR-5101 mmu-miR-511-3p mmu-miR-5113 mmu-miR-5130 mmu-miR-5133 mmu-miR-5136 mmu-miR-539-3p mmu-miR-539-5p mmu-miR-541-5p mmu-miR-544-3p
mmu-miR-568 mmu-miR-665-3p mmu-miR-666-3p mmu-miR-667-3p mmu-miR-669b-5p mmu-miR-669f-3p mmu-miR-669h-3p mmu-miR-669i mmu-miR-669j mmu-miR-669k-3p mmu-miR-669m-3p mmu-miR-673-3p mmu-miR-680 mmu-miR-690 mmu-miR-703 mmu-miR-706 mmu-miR-760-3p mmu-miR-7a-5p mmu-miR-7b-5p mmu-miR-871-5p mmu-miR-873a-5p mmu-miR-875-5p mmu-miR-878-5p mmu-miR-882 mmu-miR-883a-3p
mmu-miR-883a-5p mmu-miR-883b-3p mmu-miR-9-5p
